Organism: Homo sapiens
Source: miEAA, miRTarBase mature

microRNAs (17):
- hsa-miR-147a
- hsa-miR-3681-3p
- hsa-miR-644a
- hsa-miR-5087
- hsa-miR-6867-5p
- hsa-miR-5010-3p
- hsa-miR-642b-3p
- hsa-miR-216a-3p
- hsa-miR-6818-5p
- hsa-miR-642a-3p
- hsa-miR-3911
- hsa-miR-203a-5p
- hsa-miR-210-3p
- hsa-miR-128-3p
- hsa-miR-3650
- hsa-miR-425-5p
- hsa-miR-574-5p

microRNA set: SSX2
